Organism: Aspergillus nidulans FGSC A4
Source: Gene Ontology annotations
Aspect: molecular function
Evidence codes: IBA biological aspect of ancestor; IEA electronic annotation

Genes annotated directly (3):
- ANIA_10982: enables, IBA; IEA
- ANIA_06642 (Na(+)-exporting P-type ATPase enaA): enables, IBA; IEA
- ANIA_01628 (Na(+)-exporting P-type ATPase enaB): enables, IBA; IEA

GO term: P-type sodium transporter activity
Enables the transfer of a solute or solutes from one side of a membrane to the other according to the reaction: ATP + H2O + Na+(in) = ADP + phosphate + Na+(out); by a phosphorylative mechanism.
Identifier: GO:0008554
Synonyms: sodium exporting ATPase activity, phosphorylative mechanism; sodium transmembrane transporter activity, phosphorylative mechanism; sodium-exporting ATPase activity, phosphorylative mechanism; sodium-translocating P-type ATPase activity
Parent terms: is a sodium ion transmembrane transporter activity; is a P-type ion transporter activity; is a ATPase-coupled monoatomic cation transmembrane transporter activity
